Organism: Homo sapiens
Source: miEAA, miRTarBase mature

microRNAs (2):
hsa-miR-26b-5p, hsa-miR-335-5p

microRNA set: VEGFD
